microRNA set: FOXRED2
Species: Homo sapiens
Database: miEAA, miRTarBase mature

microRNAs (75):
- hsa-miR-106b-5p
- hsa-miR-6770-5p
- hsa-miR-342-5p
- hsa-miR-372-3p
- hsa-miR-17-5p
- hsa-miR-512-3p
- hsa-miR-186-5p
- hsa-miR-7151-3p
- hsa-miR-302a-3p
- hsa-miR-6504-3p
- hsa-miR-93-5p
- hsa-miR-541-3p
- hsa-miR-520d-3p
- hsa-miR-302c-3p
- hsa-miR-6506-5p
- hsa-miR-6878-3p
- hsa-miR-10a-5p
- hsa-miR-527
- hsa-miR-6742-5p
- hsa-miR-6732-3p
- hsa-miR-5589-5p
- hsa-miR-520e-3p
- hsa-miR-654-5p
- hsa-miR-4651
- hsa-miR-6769a-5p
- hsa-miR-6737-5p
- hsa-miR-150-5p
- hsa-miR-124-3p
- hsa-miR-4757-5p
- hsa-miR-520h
- hsa-miR-1253
- hsa-miR-520g-3p
- hsa-miR-3190-5p
- hsa-miR-335-5p
- hsa-miR-10b-5p
- hsa-miR-378a-3p
- hsa-miR-20a-5p
- hsa-miR-302b-3p
- hsa-miR-6747-5p
- hsa-miR-106a-5p
- hsa-miR-520c-3p
- hsa-miR-548s
- hsa-miR-520a-3p
- hsa-miR-7702
- hsa-miR-6819-5p
- hsa-let-7b-5p
- hsa-miR-526b-3p
- hsa-miR-373-3p
- hsa-miR-6744-3p
- hsa-miR-552-3p
- hsa-miR-99a-5p
- hsa-miR-518a-5p
- hsa-miR-759
- hsa-miR-4664-5p
- hsa-miR-6849-3p
- hsa-miR-4504
- hsa-miR-3934-5p
- hsa-miR-20b-5p
- hsa-miR-186-3p
- hsa-miR-92a-2-5p
- hsa-miR-5089-5p
- hsa-miR-548aw
- hsa-miR-6778-3p
- hsa-miR-302e
- hsa-miR-608
- hsa-miR-6812-5p
- hsa-miR-4524b-3p
- hsa-miR-6769b-5p
- hsa-miR-619-5p
- hsa-miR-520b-3p
- hsa-miR-744-5p
- hsa-miR-519d-3p
- hsa-miR-3926
- hsa-miR-4731-5p
- hsa-miR-302d-3p
